Organism: Homo sapiens
Source: Probes & Drugs

Targets (4):
- ALDH1A1 (aldehyde dehydrogenase 1 family member A1): biochemical pActivity 4.4
- LEF: biochemical pActivity 5.6
- LMNA (lamin A/C): biochemical pActivity 5.3
- RORC (RAR related orphan receptor C): biochemical pActivity 4.45

Compound: OCTOCRYLENE
